Transcription factor: ATF5 (activating transcription factor 5)
Species: Homo sapiens
Database: ChEA3, Enrichr query co-occurrence library
Content: the 300 genes that most often appear with the factor in gene lists submitted for enrichment analysis

Co-occurring genes (299):
BHLHE40 CDKN1A EGR1 DDIT4 TRIB3 HOOK2 MTHFD2 NCOA3 JUN ATF3 CEBPB ASNS PRNP GDF15 IER3 SQSTM1 FOS NUPR1 DDIT3 DUSP12 TXNIP SLC7A5 DDR2 ITM2C HMOX1
LGALS1 CHAC1 AURKB IFITM3 PSAT1 VEGFA CCND1 GADD45B JUNB THBS1 LRIG1 MYC PXDN MRPS12 MT2A SOAT2 ID3 GADD45A CSTB ID2 SLC3A2 CTDSP2 TINAGL1 HSPB1 DLEC1
NFKBIA CXXC1 PHLDA1 ATF4 SGK1 SERPINE1 ZFP36 DNPEP SLC7A11 LGALS3 PPP1R15A TGM2 IRF7 CXCL10 APOE CD44 H1-2 VSIG2 S100A10 TSC22D3 VIM KLF4 EIF4EBP1 ICAM1 B2M
XBP1P1 CCN2 DUSP6 PHGDH KLF6 ADM CLIC4 FADS1 NIBAN1 INSIG1 TNFAIP2 SLC38A1 C3 HERPUD1 FN1 IRF1 PTP4A3 LY6E IFIT3 PLIN2 ID1 FANCA S100A6 IGFBP4 TNFRSF12A
ZFP36L1 ISG15 RHOB BTG2 CCL2 CCN1 CD9 SOCS3 PCK2 GBP2 CCND2 GRN NFIL3 PCDHB16 SLC1A4 HSPA8 LGALS3BP LDHA SLC2A1 FTH1 STAT1 COL1A1 BTG1 NDRG1 SLC1A5
AHNAK SDC4 ANXA2 TIMP3 DUSP5 G0S2 EPAS1 POLR1G CEBPD TIMP1 TUBB6 MAFF EMP1 PDPK1 GADD45G RRM2 SERPINF1 SERPINB8 FABP5P1 MGLL KLF2 FASN CTSB LMNA RGS2
SPARC EPHX1 LDLR CTSD HSPA5 JUND ISG20 SOCS2 RSAD2 PLPP3 PXMP2 MRPS7 CELSR1 LITAF S100A4 TRAF3 COL4A1 SERPINH1 CDC20 GC ACTB CKB MGST1 PLAUR IFIT2
IFITM2 ANXA1 GSN CD74 ABCA1 HMGCS1 ERRFI1 STC2 WARS1 TSPO PIM3 PRKCSH CEBPA MTCH1 KLF9 ACSL1 CITED2 BCL6 FOSL1 EMP3 DPYSL2 BCL3 CSRP1 IGFBP3 HBEGF
PTGS2 BNIP3 FOSL2 SMIM29 ACTA2 PKM TUBA1A NQO1 AARS1 PMAIP1 PRSS23 CAV1 BIRC5 HOOK1 SHMT2 CLU EPRS1 SLC7A1 TOP2A NR4A1 TGFBI EGR2 CNTN1 GATD3 TFRC
ENO1 SLC6A9 ANXA3 COL4A2 RELB IFI30 GAPDH CTSH SERPING1 SELENOP LGMN ANGPTL4 ANXA5 MFGE8 PMEPA1 MKNK2 RGS16 GARS1 ETS2 ZYX FSCN1 MLF2 CTSC PKN1 BST2
IFI35 ATP1B1 CALR CTSS FOSB GPX3 HSP90AA1 GLRX CXCR4 PLPPR3 SLC25A21 TIMP2 ASS1 MRTFA GPNMB GSTM1 PPY SRXN1 TUBB2A CAT HTRA1 SOX4 NFKB2 CTSZ ALDH1A1
SERPINE2 ACTN1 CFLAR CYP1B1 TAGLN2 UBE2C SESN2 SLC38A2 IER2 GPX1 ALDH2 PSMB8 SQLE LONP1 E2F2 CST3 BASP1 ARPC1B PDK4 ALDOA AKAP12 SRMS GNPDA1 NAPSA
